Negative regulation of activity of TFAP2 (AP-2) family transcription factors
Homo sapiens, miEAA, miRPathDB Reactome mature

microRNAs (13):
- hsa-miR-214-3p
- hsa-miR-29c-3p
- hsa-miR-30a-3p
- hsa-miR-30d-3p
- hsa-miR-30e-3p
- hsa-miR-3619-5p
- hsa-miR-4276
- hsa-miR-4291
- hsa-miR-6731-5p
- hsa-miR-6795-5p
- hsa-miR-6887-5p
- hsa-miR-761
- hsa-miR-8085
